Pituitary thyrotropic cell adenoma
Homo sapiens, Human Phenotype Ontology gene annotations

A type of pituitary adenoma that produces thyroid stimulating hormone (TSH).

Identifier: HP:0011762
Synonyms: Pituitary thyrotropinoma
Parent terms: is a Pituitary adenoma

Genes with this phenotype in their diseases (3):
- CDKN1B (cyclin dependent kinase inhibitor 1B): Multiple endocrine neoplasia type 1 (ORPHA:652, very rare)
- CDKN2B (cyclin dependent kinase inhibitor 2B): Multiple endocrine neoplasia type 1 (ORPHA:652, very rare)
- MEN1 (menin 1): Multiple endocrine neoplasia type 1 (ORPHA:652, very rare)
